# MP_ABNORMAL_AORTIC_SAC_MORPHOLOGY

Organism: Mus musculus
Source: MSigDB 2026.2.Mm, Mammalian Phenotype Ontology

any structural abnormality of the dilated structure that is lined by endothelial cells and located at the arterial pole of the heart just above (distal to) the truncus arteriosus in mammalian embryos; it is the primordial vascular channel from which the aortic arches (and eventually the dorsal aortae) arise; the aortic sac is homologous to the ventral aorta of gill-bearing vertebrates

Members (5):
Ccm2, Gng5, Hand2, Kcnh2, Ovol2

Exact source: MP:0012510
